HIPK1
Homo sapiens, miEAA, NPInter mature

microRNAs (147):
hsa-miR-10b-3p, hsa-miR-1183, hsa-miR-1197, hsa-miR-1236-3p, hsa-miR-1252-5p, hsa-miR-1256, hsa-miR-1284, hsa-miR-129-2-3p, hsa-miR-1297, hsa-miR-1305, hsa-miR-138-2-3p, hsa-miR-139-3p, hsa-miR-141-3p, hsa-miR-142-3p, hsa-miR-146a-3p, hsa-miR-146b-3p, hsa-miR-154-3p, hsa-miR-155-3p, hsa-miR-15b-3p, hsa-miR-16-1-3p, hsa-miR-181a-3p, hsa-miR-181b-5p, hsa-miR-181c-3p, hsa-miR-181d-5p, hsa-miR-185-3p,
hsa-miR-186-3p, hsa-miR-1914-3p, hsa-miR-19a-3p, hsa-miR-19b-1-5p, hsa-miR-19b-2-5p, hsa-miR-200a-3p, hsa-miR-2053, hsa-miR-20a-3p, hsa-miR-2110, hsa-miR-2116-3p, hsa-miR-216a-3p, hsa-miR-22-3p, hsa-miR-25-3p, hsa-miR-26a-2-3p, hsa-miR-26b-3p, hsa-miR-298, hsa-miR-29b-1-5p, hsa-miR-29b-2-5p, hsa-miR-302f, hsa-miR-3118, hsa-miR-3140-3p, hsa-miR-3143, hsa-miR-3145-3p, hsa-miR-3148, hsa-miR-3154,
hsa-miR-3163, hsa-miR-3173-3p, hsa-miR-3184-5p, hsa-miR-32-3p, hsa-miR-323a-3p, hsa-miR-329-3p, hsa-miR-330-3p, hsa-miR-34b-3p, hsa-miR-34c-3p, hsa-miR-362-3p, hsa-miR-363-3p, hsa-miR-367-3p, hsa-miR-374b-3p, hsa-miR-378a-3p, hsa-miR-423-3p, hsa-miR-424-3p, hsa-miR-425-3p, hsa-miR-4257, hsa-miR-4262, hsa-miR-4282, hsa-miR-4306, hsa-miR-4310, hsa-miR-4328, hsa-miR-4465, hsa-miR-448,
hsa-miR-449b-3p, hsa-miR-450b-3p, hsa-miR-466, hsa-miR-490-3p, hsa-miR-493-3p, hsa-miR-495-3p, hsa-miR-496, hsa-miR-497-3p, hsa-miR-499a-3p, hsa-miR-502-3p, hsa-miR-509-3-5p, hsa-miR-509-3p, hsa-miR-512-3p, hsa-miR-513a-3p, hsa-miR-516a-3p, hsa-miR-516b-3p, hsa-miR-518a-3p, hsa-miR-518b, hsa-miR-518c-3p, hsa-miR-518d-3p, hsa-miR-518f-3p, hsa-miR-520d-3p, hsa-miR-524-3p, hsa-miR-541-3p, hsa-miR-542-3p,
hsa-miR-545-3p, hsa-miR-548a-3p, hsa-miR-548a-5p, hsa-miR-548b-3p, hsa-miR-548c-3p, hsa-miR-548d-3p, hsa-miR-548e-3p, hsa-miR-548f-3p, hsa-miR-548g-3p, hsa-miR-548h-5p, hsa-miR-548i, hsa-miR-548j-5p, hsa-miR-548k, hsa-miR-548l, hsa-miR-548n, hsa-miR-548o-3p, hsa-miR-548p, hsa-miR-548t-5p, hsa-miR-548w, hsa-miR-551b-3p, hsa-miR-558, hsa-miR-559, hsa-miR-5590-3p, hsa-miR-561-3p, hsa-miR-570-3p,
hsa-miR-579-3p, hsa-miR-583, hsa-miR-586, hsa-miR-589-3p, hsa-miR-590-3p, hsa-miR-603, hsa-miR-615-3p, hsa-miR-620, hsa-miR-624-3p, hsa-miR-629-3p, hsa-miR-632, hsa-miR-634, hsa-miR-655-3p, hsa-miR-708-3p, hsa-miR-769-3p, hsa-miR-802, hsa-miR-877-3p, hsa-miR-889-3p, hsa-miR-892b, hsa-miR-92a-1-5p, hsa-miR-92b-3p, hsa-miR-944
